Organism: Bos taurus
Source: Gene Ontology annotations
Aspect: biological process
Evidence codes: IBA biological aspect of ancestor; IEA electronic annotation; ISS sequence or structural similarity

Genes annotated directly (4):
- LETM1 (leucine zipper and EF-hand containing transmembrane protein 1): involved in, IBA; IEA; ISS
- LETM2 (leucine zipper and EF-hand containing transmembrane protein 2): involved in, IBA
- MICU1: involved in, IEA; ISS
- SMDT1 (single-pass membrane protein with aspartate rich tail 1): involved in, ISS

Genes annotated directly: involved in, IEA (5):
- MCU
- MCUR1
- MICU2
- MICU3
- SLC8A3 (solute carrier family 8 member A3)

Further genes annotated to more specific terms (7):
AFG3L2 HSPA9 ITPR1 MAIP1 SLC8B1 TMEM65 VDAC1

GO term: mitochondrial calcium ion transmembrane transport
The process in which a calcium ion (Ca2+) is transported across a mitochondrial membrane, into or out of the mitochondrion.
Identifier: GO:0006851
Synonyms: mitochondrial calcium transport
Parent terms: is a calcium ion transmembrane transport
Child terms with annotated genes: calcium import into the mitochondrion (10); calcium export from the mitochondrion (3)
